Set: Behavioral variant of frontotemporal dementia
Species: Homo sapiens
Database: Enrichr library DisGeNET
Set type: genes associated with a disease
Resource: https://www.disgenet.org

Genes (23):
MAPT, GRN, TOMM40, GBA1, FUS, SQSTM1, LAMC2, TMEM106B, SMUG1, SLC6A4, TARDBP, TREM2, PSEN1, APOE, RAP1GAP, VCP, DCTN1, TBK1, C9orf72, CHMP2B, APOC1, CSF2, MOBP
